# Congenital generalized fibromatosis

Organism: Homo sapiens
Source: Enrichr library Rare Diseases AutoRIF ARCHS4 Predictions
Set type: genes associated with a disease
Resource: https://amp.pharm.mssm.edu/geneshot/

Genes (200):
ABL1, ABR, AC255361.1, ACAP3, ACTN1, ADAMTS2, ADAMTS7, ADD1, ADGRA2, ADGRB2, ADORA1, AFAP1, AGAP3, ANXA6, AP2M1, APP, ARHGAP23, ARHGEF17, ARHGEF25, ARL8A, ASPNAT, ATN1, ATP13A2, ATP1A3, ATXN7L3,
BCAR1, BMP1, BRSK1, BTBD2, CADM3, CALD1, CALM3, CAVIN1, CD248, CD81, CDC42BPB, CENPB, CHPF2, CIC, CLIP2, CLIP3, CLPTM1, CLSTN3, CNOT12, CNTNAP1, COL12A1, COL16A1, COL1A1, COL4A2, COL5A1,
COL5A2, COL6A1, COL6A2, CSRP1, CTIF, CYTH3, DAB2IP, DAPK3, DBN1, DCHS1, DCTN1, DIRAS1, DKK3, DLG4, DNM1, DYNC1H1, EFEMP2, EHD2, EMILIN1, FAM131B, FAM168A, FBLN2, FBXL19, FKBP10, FSCN1,
FSTL1, GABBR1, GAS6, GDI1, GIT1, GNB1, GPC1, GPSM1, HCN2, HTRA1, IGFBP7, IRAG1, JCAD, KANK2, KCNQ2, KCTD17, KIF1A, KIF3C, KIRREL1, KLC2, LAMB2, LAMC1, LLGL1, LMTK3, LOXL1,
LOXL2, LPAR1, LRP1, LTBP2, LYNX1, LZTS2, MAP1A, MAP4, MAP7D1, MAPK11, MAPK8IP1, MEGF8, MFGE8, MLLT1, MPRIP, MRAS, MRC2, MRGPRF, MTCL2, MTSS2, MXRA8, MYH9, MYL9, MYLK, MYO1C,
NACC2, NCDN, NCOR2, NCS1, NDST1, NLGN2, NRXN2, OLFM2, PARVA, PCDHGC3, PCDHGC5, PCOLCE, PDLIM7, PDZD4, PHLDB1, PIP5K1C, PKD1, PLEKHM2, PLXNA1, PPP1R12C, PPP2R5B, PRKAR1B, PSD, PTK7, PTPA,
PTPRS, PXDN, RIMS3, RPS6KA2, RTL8C, RUSC2, SBF1, SCAF1, SCARA3, SCARF2, SCRN1, SELENON, SEPTIN5, SERPINH1, SH3PXD2A, SH3PXD2B, SIN3B, SKI, SLC12A4, SLC22A17, SLIT3, SNPH, SPARC, SPOCK1, SPTAN1,
SPTBN1, SREBF2, STMN3, SYDE1, SYNGAP1, TAGLN, TAOK2, TFE3, TGFB1I1, THY1, TIMP2, TMEM184B, TNPO2, TNS2, TOM1L2, TPM4, TRIO, TTYH3, VASN, YWHAG, YWHAH, ZC3H7B, ZCCHC24, ZNF358, ZNF469
